SMCP (Homo sapiens): relations recorded in curated interaction databases

SMCP interacts with ALPP (IntAct/BioGRID) [PMID 32296183]; C14orf119 (IntAct/BioGRID) [PMID 32296183]; CALCOCO2 (IntAct/BioGRID) [PMID 25416956]; CGB3 (IntAct/BioGRID) [PMID 32296183]; CGB5 (IntAct/BioGRID) [PMID 32296183]; CGB8 (IntAct/BioGRID) [PMID 32296183]; CTAG2 (IntAct/BioGRID) [PMID 32296183]; CYSRT1 (IntAct/BioGRID) [PMID 32296183]; DYNLL1 (IntAct/BioGRID) [PMID 32296183]; DYNLL2 (IntAct/BioGRID) [PMID 32296183]; GOLGA2 (IntAct/BioGRID) [PMID 25416956]; GRN (IntAct/BioGRID) [PMID 32296183]; GUCD1 (IntAct/BioGRID) [PMID 32296183]; IGFBP6 (IntAct/BioGRID) [PMID 32296183]; KRT31 (IntAct/BioGRID) [PMID 25416956, 32296183]; KRT34 (IntAct/BioGRID) [PMID 32296183]; KRTAP1-1 (IntAct/BioGRID) [PMID 32296183]; KRTAP1-3 (IntAct/BioGRID) [PMID 32296183]; KRTAP1-5 (IntAct/BioGRID) [PMID 32296183]; KRTAP10-1 (BioGRID) [PMID 32296183]; KRTAP10-11 (IntAct/BioGRID) [PMID 32296183]; KRTAP10-3 (BioGRID) [PMID 25416956]; KRTAP10-5 (IntAct/BioGRID) [PMID 25416956]; KRTAP10-7 (IntAct/BioGRID) [PMID 25416956, 32296183]; KRTAP10-8 (IntAct/BioGRID) [PMID 25416956, 32296183].
SMCP interacts with KRTAP10-9 (IntAct/BioGRID) [PMID 25416956, 32296183]; KRTAP12-1 (IntAct/BioGRID) [PMID 32296183]; KRTAP12-4 (IntAct/BioGRID) [PMID 32296183]; KRTAP4-1 (IntAct/BioGRID) [PMID 32296183]; KRTAP4-11 (IntAct/BioGRID) [PMID 25416956, 32296183]; KRTAP4-12 (IntAct/BioGRID/HPRD) [PMID 16189514, 25416956, 32296183]; KRTAP4-2 (IntAct/BioGRID) [PMID 32296183]; KRTAP4-4 (IntAct/BioGRID) [PMID 32296183]; KRTAP4-5 (IntAct/BioGRID) [PMID 32296183]; KRTAP4-7 (IntAct/BioGRID) [PMID 25416956]; KRTAP5-11 (IntAct/BioGRID) [PMID 32296183]; KRTAP5-2 (IntAct/BioGRID) [PMID 32296183]; KRTAP5-3 (IntAct/BioGRID) [PMID 32296183]; KRTAP5-4 (IntAct/BioGRID) [PMID 32296183]; KRTAP5-6 (IntAct/BioGRID) [PMID 25416956, 32296183]; KRTAP5-9 (IntAct/BioGRID) [PMID 25416956, 32296183]; KRTAP6-3 (BioGRID) [PMID 32296183]; KRTAP9-2 (IntAct/BioGRID) [PMID 25416956, 32296183]; KRTAP9-3 (IntAct/BioGRID) [PMID 32296183]; KRTAP9-4 (IntAct/BioGRID) [PMID 25416956]; KRTAP9-8 (IntAct/BioGRID) [PMID 32296183]; LCE1A (IntAct/BioGRID) [PMID 32296183]; LCE1B (IntAct/BioGRID) [PMID 32296183]; LCE1D (IntAct/BioGRID) [PMID 32296183]; LCE1E (IntAct/BioGRID) [PMID 32296183].
SMCP interacts with LCE1F (IntAct/BioGRID) [PMID 32296183]; LCE2C (IntAct/BioGRID) [PMID 32296183]; LCE2D (IntAct/BioGRID) [PMID 32296183]; LCE3A (IntAct/BioGRID) [PMID 32296183]; LCE3B (IntAct/BioGRID) [PMID 32296183]; LCE4A (IntAct/BioGRID) [PMID 25416956, 32296183]; LCE5A (IntAct/BioGRID) [PMID 32296183]; MACO1 (IntAct/BioGRID) [PMID 32296183]; MT1B (IntAct/BioGRID) [PMID 32296183]; MT1M (IntAct/BioGRID) [PMID 32296183]; NBPF19 (BioGRID) [PMID 32296183]; NOTCH2NLA (IntAct/BioGRID) [PMID 25416956, 31515488, 32296183]; NOTCH2NLC (IntAct) [PMID 32296183]; PCSK5 (IntAct/BioGRID) [PMID 32296183]; PLEKHG4 (IntAct/BioGRID) [PMID 32296183]; PLSCR1 (IntAct/BioGRID/HPRD) [PMID 16189514]; PLSCR3 (IntAct/BioGRID) [PMID 32296183]; PPP1R27 (IntAct/BioGRID) [PMID 32296183]; PRDX5 (IntAct/BioGRID) [PMID 32296183]; RGS17 (IntAct/BioGRID) [PMID 25416956]; SLC39A7 (IntAct/BioGRID) [PMID 32296183]; SPRY1 (IntAct/BioGRID) [PMID 32296183]; TCF4 (IntAct/BioGRID) [PMID 25416956]; TRIM42 (IntAct/BioGRID) [PMID 32296183]; UBL5 (IntAct/BioGRID) [PMID 32296183].
SMCP interacts with VASN (IntAct/BioGRID) [PMID 32296183].